# MP_ABNORMAL_EMBRYO_DEVELOPMENT

Organism: Mus musculus
Source: MSigDB 2026.2.Mm, Mammalian Phenotype Ontology

anomaly in the establishment of the characteristic configuration of the embryonic body

Members (1365):
2310011J03Rik, 2700049A03Rik, 4933427D14Rik, a, Aatf, Abca1, Abi1, Acaca, Ace, Actb, Actg1, Actr3, Actr5, Actr8, Acvr1, Acvr1b, Acvr2a, Acvr2b, Acvrl1, Adamts9, Adar, Afdn, Aff4, Afg2b, Ago2,
Akap13, Akap17b, Alas1, Aldh1a2, Alg10, Alg13, Alg14, Alg3, Alg5, Alg6, Alg8, Aloxe3, Alppl2, Alx3, Ambp, Amd1, Amn, Amot, Anapc15, Ankmy2, Ankrd11, Ankrd17, Anln, Ap2s1, Apc,
Apela, Apex1, Aph1a, Aplnr, Aplp2, Apob, Arap3, Arc, Arf4, Arglu1, Arhgap35, Arhgef12, Arhgef7, Arid1a, Arid3b, Arih2, Arl13b, Armc5, Arnt, Arpc5, Arpp19, Asb2, Asb4, Asf1a, Atad3a,
Ate1, Atp13a1, Atp1b1, Atp2c1, Atp5f1d, Atp6ap1, Atp6v0c, Atrx, Aurka, Axin1, Axin2, B4galt5, B4gat1, B9d1, Baiap2, Banf1, Bap1, Bard1, Barx1, Bcar1, Bcas3, Bcl9l, Bcor, Bcs1l, Becn1,
Bicc1, Bicra, Bicral, Birc5, Blm, Bltp1, Bmi1, Bmp10, Bmp2, Bmp4, Bmp7, Bmp8b, Bmper, Bmpr2, Borcs6, Bptf, Braf, Brap, Brat1, Brca1, Brca2, Brd1, Brd2, Brd4, Brf1,
Brk1, Brpf1, Brwd3, Btaf1, Bub1b, C1galt1c1, C1qbp, C2cd3, Cables2, Calu, Cand1, Capn2, Carnmt1, Cars2, Casc3, Cc2d2a, Ccdc160, Ccdc186, Ccdc198, Ccdc59, Ccdc93, Ccm2, Ccna2, Ccnc, Ccnf,
Ccnq, Ccp110, Cct5, Cct7, Cct8, Cd2bp2, Cdan1, Cdc20, Cdc25a, Cdc37, Cdca8, Cdh1, Cdh2, Cdh5, Cdk1, Cdk11b, Cdk13, Cdk20, Cdk8, Cdkn1c, Cdnf, Cdx2, Cenpa, Cenpc1, Cenpo,
Cep120, Cep164, Cep20, Cep41, Cep83, Cers1, Cfap206, Cfap276, Cfc1, Cflar, Chaf1a, Champ1, Chchd1, Chchd4, Chd1, Chd7, Chd8, Chek1, Chm, Chmp5, Chp1, Chrd, Chrnd, Chuk, Cimap3,
Cited2, Ckap5, Clcc1, Clint1, Clptm1, Clpx, Clspn, Cluap1, Clxn, Cmtr2, Cnbp, Cnnm2, Cnot10, Cnot9, Col1a1, Col27a1, Col2a1, Colgalt1, Commd1, Cops2, Cops3, Cops5, Cops8, Coq6, Coq7,
Cox17, Cox18, Cox7b, Cox7c, Cpap, Cplane1, Cpox, Cr1l, Crb2, Crebbp, Cript, Cripto, Csde1, Csk, Csnk2b, Cstf2, Ctbp2, Ctcf, Ctdp1, Ctnnb1, Ctnnbip1, Ctps1, Cttn, Ctu1, Cubn,
Cul1, Cul3, Cul4b, Cul5, Cxadr, Cxcr4, Cxxc1, Cybb, Cyc1, Cycs, Cyfip1, Cyp26a1, Cyp26b1, Dab2, Dact1, Dad1, Dand5, Dap3, Dapk3, Dars1, Daxx, Dbn1, Dcaf13, Dcp1a, Dctn1,
Dctn6, Ddc, Ddi2, Ddx10, Ddx11, Ddx18, Ddx20, Ddx21, Ddx3x, Ddx59, Ddx6, Dennd1a, Derl1, Det1, Dgcr8, Dhcr7, Dhps, Dhx15, Dhx29, Dhx30, Dhx37, Dhx9, Diaph3, Dicer1, Dido1,
Dis3l, Disp1, Dkk1, Dlc1, Dld, Dlg3, Dlg5, Dll1, Dll3, Dll4, Dlx3, Dnaaf11, Dnaaf2, Dnah11, Dnajb6, Dnm1l, Dnmt1, Dnmt3b, Dolk, Dot1l, Dpagt1, Dph1, Dph3, Dppa1, Dppa3,
Dpy30, Drap1, Drgx, Dsp, Dync2h1, Dync2i1, Dync2i2, Dync2li1, Dyrk1a, E2f4, E4f1, Ebna1bp2, Ecsit, Ect2, Eef1d, Efl1, Efnb2, Eftud2, Egr1, Ehbp1, Ehmt1, Ehmt2, Eif2s1, Eif3e, Eif3m,
Eif4b, Eif4g2, Eif4h, Eif5a, Eif5b, Eipr1, Elavl1, Elf5, Eloa, Elof1, Elp1, Elp3, Emg1, Emsy, Eng, Eno1, Enpp2, Eomes, Ep300, Ep400, Epb41l5, Epcam, Ephb4, Ercc1, Ercc6l,
Erf, Erg, Ern1, Esco2, Esrp1, Esrrb, Etv2, Etv6, Exoc2, Exoc3l4, Exoc4, Exosc1, Exosc10, Exosc2, Ext1, Ext2, Eya1, Ezh2, F2, F2r, F3, Fadd, Faf2, Fah, Fanca,
Fars2, Fastkd5, Fbl, Fbxl12, Fbxl19, Fbxl5, Fbxo5, Fbxw11, Fbxw7, Fbxw8, Fdft1, Fdxr, Fen1, Fermt2, Fgd1, Fgf10, Fgf16, Fgf3, Fgf4, Fgf8, Fgfr1, Fgfr1op2, Fgfr2, Fhod3, Firrm,
Fitm2, Fkbp8, Fktn, Flcn, Flii, Flrt3, Flt1, Flt4, Fn1, Fntb, Folr1, Foxa2, Foxb1, Foxd3, Foxf1, Foxh1, Foxj1, Foxo1, Fras1, Frem2, Frs2, Furin, Fuz, Fxn, Fzr1,
G3bp1, G6pdx, Gadd45gip1, Gapdh, Gapvd1, Gata2, Gata4, Gata6, Gatad2a, Gclc, Gcn1, Gcsh, Gdf11, Gdf3, Gdi2, Gins1, Gjb2, Gjb3, Gjc1, Gldc, Gli2, Gli3, Glmn, Glrx3, Gm20517,
Gm22317, Gm3867, Gm42742, Gmeb2, Gmnn, Gna13, Gne, Gnl3, Gnpda1, Gnpnat1, Golga7, Got2, Gpaa1, Gpn1, Gpr161, Gpx4, Grb10, Grb2, Greb1l, Grhl2, Grhl3, Grk2, Gt(ROSA)26Sor, Gtf2i, Gtf2ird1,
Gtpbp4, Gtpbp8, H2-Oa, H3f3b, Haao, Hacd1, Hacd2, Hadha, Hand1, Hand2, Hand2os1, Hars2, Has2, Haus4, Haus6, Hbs1l, Hdac1, Hdac2, Hdac3, Hes7, Hgs, Hhat, Hhex, Hibch, Hic2,
Hif1a, Hinfp, Hira, Hk2, Hlcs, Hmcn1, Hmox1, Hnf1b, Hnf4a, Hnrnpc, Hnrnpu, Hopx, Hormad1, Hsbp1, Hsd17b12, Hsd17b2, Hsf1, Hsp90b1, Hspa5, Hspd1, Htr2b, Htt, Hus1, Huwe1, Hyls1,
Ift122, Ift172, Ift43, Ift46, Ift52, Ift56, Ift57, Ift88, Igf2, Ilk, Ino80, Ino80c, Ino80d, Ints1, Ints10, Ints15, Intu, Invs, Ipmk, Ipo11, Ipo4, Ipo9, Ippk, Irx1, Isca1,
Isl1, Isy1, Isyna1, Itga3, Itga5, Itgav, Itgb1, Itpk1, Itpr1, Iws1, Jag1, Jun, Junb, Jup, Kansl3, Kat2a, Kat7, Kat8, Kctd10, Kctd5, Kdm1a, Kdm2a, Kdm5c, Kdm6a, Kdm8,
Kdr, Kif11, Kif16b, Kif22, Kif2a, Kif3a, Kif3b, Kif5b, Kifbp, Kirrel1, Klf2, Klf5, Klf8, Kmt2a, Kmt2b, Kmt5a, Kras, Krit1, Krt14, Kynu, L3mbtl2, Lama1, Lamb1, Lamtor1, Lamtor2,
Larp1, Lats2, Lbx1, Ldb1, Lefty2, Letm1, Lfng, Lgr4, Lhx1, Lias, Lig1, Lig3, Lig4, Lims1, Lin9, Lipt2, Lmbrd1, Lmo2, Lmx1b, Lonp1, Lpar4, Lrp1, Lrp6, Lrpprc, Ltv1,
Ly6e, Lztfl1, Mab21l2, Macf1, Maf, Mafb, Magoh, Map2k5, Map3k20, Map4k4, Mapk1, Mapk14, Mapk7, Mars2, Max, Mb, Mbd4, Mbtps1, Mcl1, Mcm10, Mcm4, Mdfi, Mdh2, Mdm2, Mdm4,
Mecr, Med1, Med12, Med13l, Med16, Med23, Med24, Med31, Mef2c, Megf8, Meis2, Men1, Mesd, Mesp1, Mesp2, Metap2, Metrn, Mettl3, Mfn1, Mgat1, Mgrn1, Mib1, Mir592, Mixl1, Mks1,
Mllt3, Mlst8, Mmachc, Mob4, Morc2a, Morrbid, Mpi, Mre11a, Mrm3, Mrpl22, Mrpl3, Mrpl41, Mrpl44, Mrpl58, Mrps18c, Mrps22, Mrps25, Msl1, Msx2, Mtap, Mtch2, Mterf3, Mtf1, Mtfmt, Mthfd1,
Mthfd1l, Mthfd2, Mtor, Mtpap, Mttp, Mtx1, Mtx2, Mybbp1a, Myc, Mycn, Myh10, Myh9, Myl1, Myl2, Myl7, Myo1h, Myocd, Myrf, N6amt1, Naa50, Naca, Nadk2, Nars1, Nars2, Nasp,
Ncdn, Nckap1, Ncoa6, Ncor2, Ncstn, Ndc80, Ndel1, Ndufa11, Ndufa13, Ndufa9, Ndufaf8, Ndufb5, Ndufs7, Ndufs8, Nelfb, Nepro, Nf1, Nf2, Nfe2l1, Nhlrc2, Nifk, Nkx2-5, Nkx3-2, Nle1, Nlrp2,
Nmnat2, Noa1, Nobox, Noc3l, Nodal, Nog, Nono, Notch1, Notch2, Noto, Npat, Nphp3, Npm1, Nr2f1, Nr4a3, Nr5a2, Nr6a1, Nrg1, Nsa2, Nsd1, Nsdhl, Nsl1, Nsmce1, Nsmce2, Nsun4,
Nubp2, Numb, Nup133, Nup155, Nup205, Nup54, Nup98, Ola1, Ooep, Opa1, Orc6, Osr1, Otud5, Otx2, Ovol2, P4ha1, P4hb, Pabir1, Padi6, Pak2, Pak4, Palb2, Pard3, Parg, Parva,
Pax3, Paxip1, Pbx1, Pcgf1, Pcgf6, Pclo, Pcnp, Pcnt, Pcsk5, Pcsk6, Pcyt1a, Pdcd10, Pdcd2, Pdgfra, Pdha1, Pdhb, Pdpk1, Pdzrn3, Peg10, Pelo, Pepd, Pes1, Pex5, Pfdn5, Pgap6,
Pgm1, Pgp, Phactr4, Phgdh, Pibf1, Pierce1, Piezo1, Pign, Pigq, Pik3c2a, Pik3c3, Pik3ca, Pikfyve, Pip4p1, Pir, Pisd, Pitx2, Pkd1l1, Pkd2, Pkdcc, Pkm, Pkn2, Pknox1, Pla2g3, Plcg1,
Plk1, Plk2, Plk4, Plod3, Plpp3, Pmm2, Pnn, Pno1, Pnpla6, Pofut1, Pofut2, Poglut1, Polb, Pold2, Pole2, Pole4, Polg, Polg2, Polr1a, Polr1d, Polr2b, Polr2j, Polr3g, Pomt1, Pomt2,
Pop5, Por, Porcn, Pou2f1, Ppard, Pparg, Ppfibp1, Ppox, Ppp1cc, Ppp1r35, Ppp1r8, Ppp2ca, Ppp6c, Pprc1, Prdm1, Prdm15, Prickle1, Prkar1a, Prkci, Prmt1, Procr, Prorp, Prpf4b, Prpf8, Prune1,
Psen1, Psip1, Psmc3, Psmc4, Psmd4, Psmg1, Psph, Ptbp1, Ptch1, Pten, Pth1r, Ptk2, Ptk7, Ptpmt1, Ptpn11, Ptpn12, Ptpn23, Ptpn9, Ptprb, Ptprj, Puf60, Qki, Rab10, Rab11a, Rab7,
Rac1, Racgap1, Rack1, Rad1, Rad50, Rad51, Rad51d, Rad54l2, Rad9a, Rad9b, Raf1, Ramac, Ranbp2, Rangap1, Rapgef2, Rasa1, Rasa3, Rasip1, Rb1, Rb1cc1, Rbbp4, Rbbp6, Rbbp7, Rbbp8, Rbl2,
Rbm12, Rbm14, Rbm19, Rbm24, Rbm3, Rbms1, Rbpj, Rbx1, Rdh10, Rest, Rev3l, Rexo1, Rfc1, Rfx3, Rgl1, Rgma, Rgs14, Rheb, Rictor, Rif1, Rint1, Ripply2, Ripply3, Rlim, Rnaseh1,
Rnaseh2b, Rnf111, Rnf2, Rnf31, Rnf7, Rnh1, Rnpc3, Romo1, Ror2, Rpgrip1l, Rpl10a, Rpl22l1, Rpl29, Rpl38, Rpl5, Rprd2, Rps27, Rps6ka6, Rps7, Rrn3, Rrp8, Rspo3, Rtel1, Rttn, Ruvbl1,
Rybp, Ryk, Ryr2, Sacm1l, Sall4, Samd1, Sars1, Sart3, Sash1, Sass6, Sbds, Sbno1, Scarb1, Scfd1, Scrib, Sdhaf2, Sdhd, Sdr9c7, Sec61g, Secisbp2, Sephs1, Sepsecs, Septin11, Serpinb5, Sestd1,
Setd1a, Setd1b, Setd2, Setd5, Sfmbt2, Sfr1, Shb, Shh, Shroom3, Sinhcaf, Six1, Six3, Ska2, Skic3, Skil, Slc12a5, Slc19a1, Slc20a1, Slc25a1, Slc25a19, Slc25a26, Slc25a32, Slc2a1, Slc30a1, Slc30a9,
Slc31a1, Slc33a1, Slc34a2, Slc35b4, Slc36a1, Slc39a1, Slc39a2, Slc39a4, Slc7a7, Slc8a1, Slk, Smad1, Smad2, Smad4, Smad5, Smarca5, Smarcb1, Smc6, Smg1, Smg6, Smim26, Smn1, Smo, Smyd1, Snai1,
Snapc2, Snrnp40, Snrnp70, Sox17, Sox2, Sox7, Sp2, Sp8, Spint1, Spint2, Spring1, Sptan1, Sptb, Sptlc1, Sptssa, Srcap, Srd5a3, Srf, Srfbp1, Srrt, Srsf3, Ss18, Ssbp3, Ssr1, St14,
Stag1, Stat3, Steep1, Stil, Stim1, Stk11, Strap, Strip1, Strn3, Stt3b, Stx1a, Sufu, Sugp1, Sumo2, Supt20, Supv3l1, Suz12, Syf2, Syna, T, Tacc3, Taf10, Taf12, Taf13, Taf1a,
Taf1c, Taf1d, Taf5, Taf7, Tal1, Tasor, Tbp, Tbx1, Tbx20, Tbx5, Tbx6, Tcerg1, Tcf15, Tcf21, Tcf7l1, Tcof1, Tctn1, Tctn2, Tdg, Tead1, Tead4, Tedc1, Tedc2, Tek, Tenm4,
Terc, Tet1, Tfam, Tfap2a, Tfap2c, Tfdp1, Tfg, Tfpi, Tfrc, Tgds, Tgfb1, Tgfbr1, Tgfbr2, Tgfbr3, Tgif1, Tgs1, Thap1, Thbd, Thoc1, Thoc3, Thoc6, Ticrr, Timm22, Tiprl, Tjp1,
Tjp2, Tle6, Tlk2, Tln1, Tlx2, Tm2d1, Tm9sf2, Tm9sf3, Tmed2, Tmem100, Tmem132a, Tmem38b, Tmem41b, Tmem67, Tmem70, Tmod1, Tmx2, Tnnt2, Tomm20, Tomm70a, Tonsl, Top2b, Topbp1, Tox4, Tpk1,
Tpm2, Tpt1, Tpx2, Traf7, Traip, Trappc4, Trim28, Trim33, Trim59, Trim71, Trip12, Trit1, Trp63, Trp73, Trpm7, Tsc1, Tsc2, Tsen15, Tsen54, Tsg101, Tshz2, Tsix, Ttbk2, Ttc4, Ttn,
Ttyh1, Tubg1, Tubgcp4, Twnk, Txn1, Txnrd1, Tyr, U2af2, Uba3, Ubb, Ube2c, Ube2l3, Ube2m, Ubfd1, Ubiad1, Ubn2, Ubp1, Ubr4, Ubr5, Ubtf, Ubxn2a, Ubxn7, Uchl5, Ugcg, Ugdh,
Uggt1, Uhrf1, Unc5b, Upf1, Uqcc3, Uqcr10, Urb1, Urm1, Usb1, Usp17lc, Usp22, Usp36, Usp39, Usp7, Usp8, Usp9x, Utp3, Utp4, Vac14, Vangl2, Vav1, Vcan, Vcl, Vezt, Vhl,
Vps26a, Vps41, Vps45, Vps4b, Vps53, Vps54, Vrtn, Wasf2, Washc1, Washc4, Wasl, Wbp11, Wdfy3, Wdhd1, Wdr11, Wdr25, Wdr35, Wdr48, Wdr59, Wiz, Wls, Wnk1, Wnt2, Wnt3, Wnt3a,
Wt1os, Wtap, Xab2, Xbp1, Xist, Xrcc1, Xrcc2, Xrcc3, Xrn1, Yap1, Ybx1, Ykt6, Ylpm1, Ywhaq, Zbtb17, Zc3h13, Zc3h4, Zdhhc15, Zeb2, Zfat, Zfc3h1, Zfp148, Zfp296, Zfp36l1, Zfp407,
Zfp503, Zfp568, Zfp597, Zfp622, Zfp710, Zfp830, Zfp871, Zfp949, Zfr, Zic2, Zic3, Zmym2, Znhit2, Znhit3, Zwilch

Exact source: MP:0001672
